COPII vesicle coat assembly
Danio rerio, Gene Ontology annotations

The addition of COPII proteins and adaptor proteins to ER membranes during the formation of transport vesicles, forming a vesicle coat.

Identifier: GO:0048208
Synonyms: COPII coating of ER-derived vesicle; COPII vesicle coat formation; COPII vesicle coating
Parent terms: is a vesicle coat assembly; is a protein-containing complex assembly; part of COPII-coated vesicle budding
Aspect: biological process
Evidence codes: IBA biological aspect of ancestor; ISS sequence or structural similarity

Genes annotated directly (2):
- klhl12 (kelch like family member 12): involved in, ISS; IBA
- pef1 (penta-EF-hand domain containing 1): involved in, ISS; IBA
